PMC8321697-mmc4.xlsx-ISG Down By ruxolitinib-Symbol
Homo sapiens, Enrichr library Rummagene signatures

Study: PMC8321697
Set type: gene sets mined from supplementary tables of open-access papers
Resource: https://rummagene.com/

Labelled down (283):
ACP2, ACSM1, ACVRL1, ADAR, ADM, AKAP7, ANGPTL4, ANXA10, APOBEC3B, APOBEC3D, APOBEC3F, APOBEC3G, APOBEC3H, APOL6, ATF3, ATF5, B2M, B4GALT5, BAG1, BARD1, BATF2, BATF3, BST2, BTC, BTG1,
BTG3, BUB1, C1R, C1S, C2, C3AR1, CALD1, CAPN3, CASP1, CASP4, CASP5, CASP7, CCL5, CCNA1, CCND3, CCR1, CD274, CD34, CD38, CD40, CD47, CD74, CDSN, CEBPD, CFB,
CFH, CIITA, CMPK2, CMTR1, CNP, COL11A1, COL17A1, COL1A1, CR2, CRYBG1, CSF1, CTHRC1, CTSO, CTSS, CX3CL1, CXCL10, CXCL11, CXCL14, CXCL16, CXCL9, CYP2J2, DCC, DDX60, DENND5A, DHX58,
DNAJA1, DOCK10, EGF, EIF2AK2, ELF1, ELOVL3, EPB41L3, EPSTI1, EREG, ETS2, FAP, FBLN5, FBXO6, FLT3LG, FOXC2, FUT4, FYB1, FZD5, GADD45B, GALNT3, GATA3, GCH1, GCNT2, GMPR, GNB4,
GRM8, HELZ2, HERC6, HK2, HLA-DOB, ICAM2, IDO1, IFI27, IFI27L1, IFI27L2, IFI30, IFI35, IFI44, IFI44L, IFIH1, IFIT1, IFIT1B, IFIT2, IFIT3, IFITM1, IFITM2, IFITM3, IGFBP4, IKZF1, IKZF2,
IL10RA, IL12A, IL12RB1, IL15, IL15RA, IL16, IL18BP, IL18R1, IL18RAP, IL23A, IL33, IL6, IL7, IQGAP2, IRF1, IRF2, IRF4, IRF6, IRF7, IRF9, ISG15, ISG20, ITIH4, JAK2, KLF4,
KLK10, KYNU, LAMA1, LAMP3, LAP3, LGALS3BP, LGMN, LIFR, LY6E, LYSMD2, MAK, MCL1, MDK, MICA, MICB, MMP13, MOV10, MSX1, MUC1, MX1, MX2, MYD88, NCOA7, NECTIN2, NKX3-1,
NLGN2, NLRC5, NLRP3, NMI, NOCT, NOD1, NOD2, NUB1, NUPR1, OAS1, OAS2, OAS3, OASL, OGFR, OLFML3, PARP12, PARP14, PARP9, PCLO, PDCD1, PDCD1LG2, PDE4B, PIGR, PLPPR4, PLSCR1,
PMAIP1, PML, PNPT1, PODXL, PRLR, PROCR, PROK2, PSMA2, PSMB10, PSMB8, PSMB9, PSME2, PTGER3, PTGFR, PTGIR, PTGS2, RAD9A, RCAN1, RET, RHBDF2, RIGI, RNF19B, RNF213, RSAD2, RTN1,
RTP4, SAMD9L, SAMHD1, SCG3, SCN9A, SECTM1, SELL, SEPTIN4, SERPING1, SGK1, SIAH2, SIDT1, SLC12A3, SLC25A28, SLC2A5, SOCS1, SP110, SRGN, STARD4, STAT1, STAT2, STAT4, TAP1, TAP2, TAPBP,
TDRD7, TENT5A, TENT5C, TFAP2C, TGIF2, TGM2, THBS1, TLE4, TLR1, TLR2, TLR3, TMEM140, TMPRSS3, TNFSF10, TRAFD1, TRIM14, TRIM21, TRIM25, TRIM26, TSKU, TTC39B, UBA7, UBE2L6, UNC5C, USP15,
USP18, USP41P, VAMP5, WARS1, XAF1, ZBP1, ZFPM2, ZNFX1
